Organism: Homo sapiens
Source: ChEA3 tissue library, cervix
Content: genes co-expressed with the factor in samples of this tissue

Co-expressed genes (300):
TMEM200C, TRO, ADGRL3, KCNMA1, PTPRD, KLF17P2, PEG3, DCHS1, TRHDE, PGM5, STON1-GTF2A1L, SHC3, CCDC80, RP11-566K19.5, JAZF1, TUBA1A, TSPAN11, TMEM98, IRS4, KDR, SCN2A, MMP16, PRLR, EVX2, C1QTNF7,
CCDC85A, TMEM26, ZFTA, FGF10, RASGRF2, PPFIA2, DIP2C, MRGPRF, LARGE1, KCNJ8, IRAG1, ANKRD35, RUNX1T1, SGCD, SEMA5A, ARHGEF25, CYP2U1, LRRC32, FOXN3, TMEM132B, PDZRN3, SYT9, CACNA1C, NXF4, MYLK,
LRFN5, SNCAIP, TBC1D2B, CYS1, LAMA2, LCNL1, RP11-578F21.10, CACNA1H, GASK1B, GRIA3, DAAM2, ZNF135, FRZB, KALRN, SFRP4, SMO, HOXA10, RMDN2, RASL12, THSD7A, RP11-815J4.6, ESR1, BDKRB2, TAC1, SERTM1,
PODN, AC010091.1, GOLM2, GOLGA8VP, SERTM2, ZCCHC24, MAPK10, ZNF32, LDB2, HOXA9, PDGFRB, UBE2Q2, ADCY4, PABPC5, SLC5A9, JCAD, RP11-632K20.2, XYLT1, LOXL1, HPSE2, STARD13, DPT, HYDIN2, SCN3A, EPHB6,
FAM228A, SALL1, HSD17B6, ITGBL1, SLC1A7, MEDAG, ARMH4, CNTN4, NDN, ZEB1, TMEM229A, IL6ST, APBA1, PIP4P2, LTBP2, IRF2BP2, PTPN21, GPRASP1, PLAAT5, ZIM2, ATOSA, CADPS2, NRP1, FGF7, CTD-2331H12.5,
TTLL1, DACT1, BAALC, ERICH2, FMOD, GEM, TSHZ3, MTURN, RSPO1, AC011043.1, PRR16, CBR3, ZNF300P1, RP11-611L7.2, NEFL, CD248, TGFB3, RAI2, ARMCX4, BACE1, ABCA9, PLXNA4, RP11-248C1.3, SSPN, TMEM132D,
AF001550.9, IDS, MSX2, MEGF10, NR2F2, RARB, ERMAP, GSN, ZRANB1, ZNF423, AC240274.1, MRPS6, LIMS4, ZNF275, PRKG1, AMOT, NBPF14, WT1, IQSEC3, DDIT4L, RP11-494K3.2, LARP6, TEK, HTR2A, MFAP5,
GNG2, PIWIL4, ABCB4, SCN9A, SCN8A, OAZ2, GDF7, CHL1, CPO, BOC, XPNPEP2, MAP6, ZNF404, RP11-136C24.3, ASXL3, PCDHGA2, PCDHGA4, TRIL, ALDOB, CIDEA, NFASC, L3MBTL3, RNASE4, PCDHGA3, WASHC2A,
TRPA1, CLVS2, NCAM1, MOCS1, HOXA13, BTNL2, VSTM4, PNMA8B, NDUFAF4P3, PGR, TTC3P1, SALL2, SOX5, FAM90A26, ATE1OSP, KIAA1755, CCDC181, NRP2, APOD, MARCHF8, GASK1A, RNF144A, LGR5, SBSN, SLC24A3,
ZNF254, RGS8, EHBP1, PCDHB5, COL14A1, SNRK, FREM1, ZFP90, FAIM2, OS9, VIM, ENPP7P5, EVX1, TSHZ1, PLA2R1, PRICKLE2, MEIS1, DCAF12L2, SPON1, FOXO1, TAFA5, RBM24, MICU3, RP3-393P12.1, PLPP4,
OR2A9P, CLEC3B, LEFTY2, RP11-903H12.5, HSPB2, PI15, LMOD1, ADAM33, CLSTN2, CHSY1, TMEM252, CCDC39, HOXA11, AC026369.1, PABPC1P4, CSRNP3, ACSS3, IGSF22, ZCCHC12, HHIPL1, ZCCHC18, CHST2, CPEB2, ISLR, AKAP19,
MAF, HSPB6, SEMA6A, GAS6, DPP4, ADGRL4, HOXD13, SULF1, ST6GALNAC6, METTL24, RPL23AP49, FAT3, ACTG2, SNRPCP3, GOLGA6L5P, WFIKKN2, NCK2, RAB3A, VASH1, SPARCL1, GNB5, ZNF322, ANK2, DES, VEPH1

Transcription factor: HAND2 (heart and neural crest derivatives expressed 2)
